Organism: Caenorhabditis elegans
Source: Alliance of Genome Resources disease annotations
Evidence codes: IEA electronic annotation

Associated genes (2):
- vha-20 (Renin receptor-like C-terminal transmembrane spanning segment domain-containing protein): implicated via orthology, IEA based on ATP6AP2 (Hsa)
- T14B4.3 (VWFA domain-containing protein): implicated via orthology, IEA based on ATP6AP2 (Hsa)

Disease: congenital disorder of glycosylation type IIr
A congenital disorder of glycosylation type II that is characterized by infantile onset of liver failure, recurrent infections due to hypogammaglobulinemia, and cutis laxa and that has material basis in hemizygous mutation in the ATP6AP2 gene on chromosome Xp11.
Identifier: DOID:0051048
Synonyms: CDG2R; CDG IIr; CDGIIR
Parent terms: is a congenital disorder of glycosylation type II; is a X-linked recessive disease
